Organism: Homo sapiens
Source: Harmonizome dataset GeneSigDB Published Gene Signatures
Set type: PubMedID
Association: gene-PubMedID associations by PubMedID of publication reporting gene signature
Measurement: association by data aggregation

Genes (24):
- NFATC1 (nuclear factor of activated T cells 1)
- RNF8 (ring finger protein 8)
- HMGB2 (high mobility group box 2)
- CD72 (CD72 molecule)
- TMSB10 (thymosin beta 10)
- HLA-DQA1 (major histocompatibility complex, class II, DQ alpha 1)
- GUCA1A (guanylate cyclase activator 1A)
- CD74 (CD74 molecule)
- MARCKS (myristoylated alanine rich protein kinase C substrate)
- HLA-DQB1 (major histocompatibility complex, class II, DQ beta 1)
- NUPR1 (nuclear protein 1, transcriptional regulator)
- ACKR3 (atypical chemokine receptor 3)
- VCAM1 (vascular cell adhesion molecule 1)
- CPE (carboxypeptidase E)
- CRIP1 (cysteine rich protein 1)
- CDKN2D (cyclin dependent kinase inhibitor 2D)
- SFXN2 (sideroflexin 2)
- PTP4A3 (protein tyrosine phosphatase 4A3)
- ATF3 (activating transcription factor 3)
- CA2 (carbonic anhydrase 2)
- NUCB2 (nucleobindin 2)
- LTB (lymphotoxin beta)
- CXCR4 (C-X-C motif chemokine receptor 4)
- LCP2 (lymphocyte cytosolic protein 2)

Gene list: 16953557-table1
Study: PMID:16953557
Link: http://genesigdb.org/genesigdb/signaturedetail.jsp?signatureId=16953557-table1
